GO term: regulation of budding cell apical bud growth
Species: Saccharomyces cerevisiae S288C
Database: Gene Ontology annotations
Description: Any process that modulates the frequency, rate or extent of growth at the tip of a bud, in a cell that reproduces by budding.
Identifier: GO:0010568
Parent terms: is a regulation of growth
Regulates: regulates budding cell apical bud growth
Aspect: biological process
Evidence codes: IGI genetic interaction; IMP mutant phenotype

Genes annotated directly (1):
- CDC28 (cyclin-dependent serine/threonine-protein kinase CDC28): involved in, IGI with SWE1 PMID:17417630; IMP PMID:17417630
